Phenotype: prolactin secreting cell differentiation
Species: Danio rerio
Database: ZFIN single-gene phenotypes, by affected structure or process
Description: The process in which a relatively unspecialized cell acquires specialized structural and/or functional features of a prolactin secreting cell. A prolactin secreting cell is an acidophilic cell of the anterior pituitary that produces prolactin.
Identifier: GO:0060127
Synonyms: epsilon-acidophil differentiation; lactotrope differentiation; lactotroph differentiation; lactotropic cell differentiation; mammotrope differentiation; mammotroph differentiation
Parent terms: is a cell differentiation; part of adenohypophysis development
Child terms with annotated genes: prolactin secreting cell development (1)
Aspect: biological process

Genes whose perturbation gives this phenotype (2):
- gli1 (GLI family zinc finger 1): (process quality) gli1<ts269/ts269> ZDB-PUB-081217-8
- gli2b (GLI family zinc finger 2b): (process quality) WT + MO3-gli2b ZDB-PUB-081217-8

Further genes annotated to more specific terms (1):
dmrta2
